Compounds and their targets, DrugCentral
Organism: Human papillomavirus type 11

podophyllotoxin: Regulatory protein E2 (E2; pKd 4.7; unclassified)
